Organism: Homo sapiens
Source: Enrichr library Cancer Cell Line Encyclopedia
Set type: genes highly expressed in a cancer cell line relative to other lines
Resource: https://portals.broadinstitute.org/ccle/home

Genes (422):
ABCA4 ACMSD ADAM30 ADAM33 ADAM5 ADCY5 ADGRF2P AHSA2P ALK ANKRD33 AP2A2 APOL2 APOM AQP1 AQP6 ARHGEF25 ARL10 ARMC3 ARVCF ASIP ATP13A5 ATP2C1 BAIAP2L2 BAIAP3 BCAR4
BICD1 BPIFB6 C20orf202 C2CD4A C3orf62 C5AR1 CACNA1E CAGE1 CALB1 CAPN12 CAPN14 CATSPERE CC2D2B CCDC148 CCDC198 CCN4 CCN6 CCNYL2 CDHR1 CDKL2 CEACAM3 CELA3A CEP126 CEP44 CERT1
CFAP47 CFAP54 CFAP65 CFAP73 CFAP95 CHRD CILP CLCNKB CLDN16 CLEC4D COL25A1 COL4A3 COL4A4 COMP COQ8B CP CPM CPNE8 CREBRF CRYGB CRYM CXCL5 CYP24A1 CYP2C18 CYP2C19
CYP2C9 CYP3A4 CYP4X1 CYP8B1 CYS1 D21S2088E DCAF12L1 DCDC2B DCST1 DEFB1 DEFB118 DGCR5 DNAH3 DNAH7 DNAJB13 DPP4 DPPA2 DRC10 EBI3 EDA EFCAB13 EFHC1 ELOVL3 EMILIN3 ENTPD1
ENTPD5 EPS8L1 EXD1 EXOC3L2 FAM13A-AS1 FAM20A FBXO44 FBXW7 FGF18 FILIP1 FLJ20712 FLJ21369 FLJ39080 FLJ45513 FMO2 FNDC4 FOLR1 FOLR3 FOXN3-AS2 FSCN2 GABARAPL3 GGTLC1 GIPR GML GNAT1
GPR143 GPR173 GPR52 GRAMD1C GTF3C3 HAL HECW1 HECW1-IT1 HES5 HHLA1 HLA-DMB HLF HNF1B HOGA1 HOXD1 HOXD4 HRG HTR6 HYMAI IFNA5 IFNE IGSF22 IL34 IL37 IL4I1
INGX INO80D INPP4A IPMK KCNC4 KCNG3 KCNJ16 KCNQ2 KIAA0513 KIF12 KLB KLHL31 KNDC1 KRT24 KRT25 KRT77 KRT83 KRTAP13-1 KRTAP4-6 KRTAP8-1 LEFTY1 LGI2 LGSN LINC00293 LINC00308
LINC02961 LMAN1L LOC100128496 LOC100130894 LOC100131283 LOC100131366 LOC100132356 LOC100287437 LOC100287576 LOC100289251 LOC100505650 LOC100505725 LOC100505746 LOC100505877 LOC100505928 LOC100506013 LOC100506021 LOC100506104 LOC100506122 LOC100506206 LOC100506219 LOC100506351 LOC100506430 LOC100506497 LOC100506526
LOC100506609 LOC100506684 LOC100507043 LOC100507309 LOC100507378 LOC100507429 LOC100507479 LOC100507540 LOC100652952 LOC100652994 LOC100653010 LOC151171 LOC152586 LOC283392 LOC284933 LOC285627 LOC285796 LOC388630 LOC400655 LOC401022 LOC440900 LOC723809 LOC729178 LPIN3 LRG1
LY6S-AS1 LYPD4 MAB21L3 MADCAM1 MAL MAS1L MFAP5 MGAT3 MGAT5B MIA2 MMP7 MMRN2 MNMIP1 MOGAT1 MPHOSPH8 MROH2B MSANTD1 MSLN MST1 MT1M MUC16 NAALADL2 NANOS3 NAPSA NDUFB4
NOS1 NOSTRIN NOXA1 NPFF NPFFR1 NPR1 NR2C1 NR5A1 NYX OBSCN ODAD1 OGDHL OOSP2 OR10H1 OR1D2 OR1I1 OR2K2 OR5K1 OR6A2 OR8B8 P2RY6 PADI1 PAGE5 PAPLN PAQR7
PARD6B PAX5 PAX8 PCDHA9 PCDHAC1 PCDHAC2 PCGEM1 PDE6A PDZD7 PER3P1 PERM1 PFDN4 PGAM2 PGPEP1 PITX3 PIWIL4 PKNOX1 PLA2G10 PLCXD2 PLEKHG2 PLK5 POU5F1P3 PP12719 PPP1R3B PRDM7
PRKACG PRODH PROK2 PROP1 PRR29 PSORS1C3 PTAFR PTAR1 PTGDS PTH1R PTK6 PTPN5 PURG PYY RAB15 RAPGEF3 RAPGEF6 RASL10A RAX2 RGL3 RIMKLB RNF151 RPS27A RTEL1 RTP1
RXFP1 SACK1E SAXO4 SCARNA2 SCEL SCN2A SCN7A SEC14L4 SEMA4A SEMA6C SESTD1 SGK2 SHE SHISA9 SHROOM4 SLC14A2 SLC15A1 SLC19A3 SLC22A31 SLC25A16 SLC25A34 SLC26A2 SLC28A1 SLC30A2 SLC34A2
SLC39A10 SLC3A1 SLC49A3 SLC51B SLC60A1 SLC6A12 SLC6A6 SLC7A2 SMOC2 SNCG SNORA25 SNPH SORCS2 SOX17 SPACA6 SPATA6L SPON1 SPSB2 SRL SSC4D ST6GALNAC1 STAG3 STAT2 STK31 STUM
SUFU SULT1C2 SULT1C4 SUPT7L SYT14 TAAR8 TACR2 TAS2R1 TAS2R10 TAS2R4 TAS2R7 TBKBP1 TBX6 TDRD10 TG TINAG TIPARP-AS1 TM6SF2 TMEM41B TNFRSF10C TNNI3 TPD52L3 TRAJ28 TRAV8-3 TRBV10-2
TRIL TRIM17 TRPC6 TRPV1 TSGA10 TTL TXNDC12 UBN2 UCP1 UPP2 VENTXP1 WDR27 WDR91 WNT8B WSB1 ZHX3 ZIM3 ZNF354A ZNF417 ZNF683 ZNF75D ZNF780B

Set: OVMANA OVARY
